Transcription factor: CPXCR1 (CPX chromosome region candidate 1)
Species: Homo sapiens
Database: ChEA3 tissue library, prostate
Content: genes co-expressed with the factor in samples of this tissue

Co-expressed genes (300):
MRPS33P4, AC018693.5, RP1-72A23.1, RP11-361A21.3, RPS3AP52, OR4P4, RP11-120I21.3, KRTAP19-11P, TRBV22-1, RP11-296L20.1, MRPL32P1, RPS29P12, OR9A1P, CTD-2151A2.3, CTD-2351A8.1, RP11-266I3.7, RP11-43A1.1, FABP5P13, AC151960.1, RP3-380C13.2, RP11-511B23.4, GU182360.3, GU182338.2, RP11-1360M22.10, C11orf98P1,
AC136616.3, MTCYBP8, COX6CP5, RP11-119H12.3, RP11-12P19.2, OR5AK1P, UBE2V1P12, RP11-65B23.5, RP11-573C10.1, DYNLL1P5, CBX3P8, AC009480.4, AC005176.1, RP3-468B3.4, RP11-626I20.2, RP1-69B13.2, RFPL4AP5, FAT1P1, HSPA8P17, AC062022.1, AARS1P1, CTD-2535P7.1, MTHFD2P2, PGBD4P2, AC109638.1,
OR7E156P, RP11-499O7.4, RP11-15J23.1, MTND4P19, RP11-248E9.1, OR5D13, RP4-799G3.1, AC009237.5, AL645922.1, CR753845.1, RP11-284H12.1, AC003958.6, CTD-2616J11.15, SS18L2P2, OR6C1, CTC-394G3.1, DEFB106A, RBBP4P6, AC016907.2, RP11-244C20.2, RP11-158O16.1, RP11-955H22.4, KRTAP8-1, ST6GALNAC2P1, RP11-121C1.1,
RP11-275O18.1, GLRXP1, GXYLT1P1, RP11-197O8.1, CTD-2026D23.1, RP1-8B22.2, RPL36AP35, SLC2AXP1, RP11-566F5.2, YWHAEP2, KRTAP9-4, RP5-905H7.4, RP11-62L10.1, OR6Y1, RP5-1033K19.2, LRRC34P2, CTB-88F18.4, OR5BD1P, AC079907.1, RP11-266I3.8, OR4F2P, SULT1D1P, BORCS8P1, KRTAP13-4, IGKV1OR2-2,
CTB-60E11.12, CTD-2127O16.2, CH17-223I5.1, AC008984.5, RP11-25P11.2, NXNP1, HSFY1P1, E2F6P4, PPP1R10P1, RP11-407A16.1, RPS15AP32, OR4A50P, PGBD4P4, LL22NC03-84E4.8, RP11-273P3.1, GYG1P2, OR4N1P, RP11-521C20.1, CTD-2049O17.1, RAC1P6, RP11-421N10.1, RP11-229C3.4, CDY1B, RP13-577H12.3, ZFRP1,
RP11-321L2.3, KRTAP20-1, RP11-782E2.2, RP11-153F5.3, RP11-583F24.6, OR7E11P, RP11-591L14.2, OR4A7P, OR5D18, RP3-428A13.1, SSX19P, UBE2V1P9, OR4F15, OR4A10P, WBP1LP12, AC006366.3, RPEP1, RP11-790L1.3, RP11-104D21.1, RPL17P19, OR11G1P, RP6-60B16.1, AC092601.1, AC016696.1, RPS11P1,
RP4-581F12.1, OR2W1, RPSAP34, RP11-377D9.1, CTD-2324A24.2, OR4A18P, PRSS3P5, OR9P1P, RP11-576N17.6, RPS27P12, RP11-822E23.5, DLGAP5P1, RPL17P12, RP11-589C21.1, HNRNPMP2, RPL30P9, ADAMTS6, CH17-248H7.3, VN1R65P, ZNF736P10Y, AC104306.4, RP13-177J6.4, RP11-443B9.1, MTATP6P25, OR5AP1P,
RP11-191A15.4, OR6C7P, RP11-686D22.6, OR2T11, RP11-567B20.2, UBE2V1P7, RP1-223D17.1, RP11-244B22.7, RANP9, RP11-483E23.7, TRAV16, RP4-614C10.5, MTCO2P7, RP4-655C5.7, VN1R66P, SETD6P1, LCE2A, AC003973.1, RP11-19H6.1, AC010518.3, KRTAP19-10P, OR10J5, PPBPP1, OR2AQ1P, TPMTP4,
RP11-698E18.1, RPL12P5, RP11-1152B5.1, DPRXP6, AC010904.1, RP11-513D4.1, RP11-302F12.2, MTND3P8, KRTAP19-8, RP11-528A4.3, TCP11X1, RP11-751L19.1, OR5AP2, RP11-76H14.5, MOCS1P1, TRIM60P3Y, SUCLA2P2, SPINK14, SYF2P1, GS1-541M1.2, ARHGAP36, MRPL35P4, MTND3P4, UBQLN1P1, OR4S2,
RP5-865E18.2, MRE11P1, PRR23B, EXOC7P1, UBE2D3P4, TRAJ10, CUBNP2, SPTLC1P2, RP11-178H8.3, SNURFL, OR5AZ1P, ELOCP22, RP11-382N13.4, RP11-296C13.1, OR5J1P, AC007560.1, SNAPC5P1, AL133475.1, KRTAP4-3, DUX4L8, VN1R3, HIGD1AP6, GSG1L2, OR5BN2P, LL22NC03-23C6.15,
ALG1L14P, RP11-335E8.1, RP4-552O12.1, AC092580.2, RPL32P35, CTD-2516K3.3, RP11-638D14.1, CFTRP2, BNIP3P2, RPL30P6, TARS2P1, TUBB8P11, OR4A12P, RP11-282M24.1, HMGB3P13, MRPS35P2, RP11-630H24.3, OR5T1, MSANTD2P1, PABPC1P13, MTND2P3, TRIM60P19, RP11-567B20.1, CTD-2151A2.2, KB-288A10.19,
RP11-29A2.1, IGKV2OR2-2, MOB1AP2, IGKV2OR2-8, AP000705.6, OR56A7P, RP1-232L22__A.1, OR4K3, SGO1P2, RP11-841C19.4, RP11-500M10.1, MTND4LP31, RP11-781M16.1, FGFR3P1, TRBV7-5, AC073143.1, RP11-44N17.2, RP11-1259L22.2, OR5AK3P, GEMIN2P2, OR4C45, RP11-44F14.4, OR10N1P, OFD1P18Y, MAPKAPK5P1
